Organism: Homo sapiens
Source: Enrichr library Rare Diseases GeneRIF Gene Lists
Set type: genes associated with a disease
Resource: https://www.ncbi.nlm.nih.gov/gene/about-generif

Genes (72):
FLNB BID MYH8 HOXA10 COL1A1 SMOC1 TBX4 HOXA11 HOXC12 HOTAIR CYP1A1 CASP10 CASP8 COG8 PITX1 ANXA3 TPM1 HOXD12 COL9A1 HOXD10 SLC26A2 HOXD11 WNK1 WNT7A HOXD@
APAF1 FKBP10 TPM2 FHL1 AARS1 RBM10 HOXD13 HOXD4 HOXD1 EIF4A3 BCL2 PIEZO2 KLHL3 NAT1 MYH3 TGFBR2 TGFB3 FREM1 CHST14 HOXD8 MYH1 HOXA@ TNNT3 HOXA9 HOXA5
HOXC13 MTHFR SCN4A COL3A1 LAMA2 MYH2 CASP9 EPHX1 GLI3 CAND2 HOXA2 NCR2 CASP3 PIGN CHST3 HOXD9 SMN1 IGFBP3 CTNNB1 HOXD3 SYNE1 NAT2

Gene list: Talipes equinovarus
